# Nicotine addiction

Organism: Rattus norvegicus
Source: miEAA, KEGG mature

microRNAs (5):
- rno-miR-132-3p
- rno-miR-139-5p
- rno-miR-181a-5p
- rno-miR-327
- rno-miR-7a-5p
